# ZNF419

Organism: Homo sapiens
Source: miEAA, miRTarBase mature

microRNAs (34):
- hsa-miR-4638-5p
- hsa-miR-4456
- hsa-miR-3064-5p
- hsa-miR-1304-3p
- hsa-miR-6504-5p
- hsa-miR-6509-3p
- hsa-miR-6741-3p
- hsa-miR-149-5p
- hsa-miR-4436b-5p
- hsa-miR-4797-5p
- hsa-miR-664a-5p
- hsa-miR-6890-3p
- hsa-miR-8055
- hsa-miR-4794
- hsa-miR-129-5p
- hsa-miR-4437
- hsa-miR-6864-3p
- hsa-miR-5007-5p
- hsa-miR-181a-2-3p
- hsa-miR-2276-3p
- hsa-miR-4524a-3p
- hsa-miR-4284
- hsa-miR-3692-3p
- hsa-miR-548q
- hsa-miR-342-3p
- hsa-miR-3672
- hsa-miR-7978
- hsa-miR-1281
- hsa-miR-4299
- hsa-miR-1307-3p
- hsa-miR-3119
- hsa-miR-4485-5p
- hsa-miR-6778-3p
- hsa-miR-1247-3p
